Organism: Mus musculus
Source: miEAA, GO Annotations indirect mature

microRNAs (69):
mmu-miR-1894-3p mmu-miR-466d-5p mmu-miR-329-3p mmu-miR-669i mmu-miR-7b-5p mmu-miR-764-3p mmu-miR-297b-3p mmu-miR-448-3p mmu-miR-216a-5p mmu-miR-466n-5p mmu-miR-297a-5p mmu-miR-539-5p mmu-miR-205-5p mmu-miR-7023-3p mmu-miR-665-3p mmu-miR-466i-3p mmu-miR-1195 mmu-miR-466n-3p mmu-miR-466j mmu-miR-466q mmu-miR-759 mmu-miR-804 mmu-miR-23b-3p mmu-miR-503-5p mmu-miR-223-3p
mmu-miR-466m-3p mmu-miR-669j mmu-miR-7018-3p mmu-miR-467g mmu-miR-339-5p mmu-miR-23a-3p mmu-miR-669m-5p mmu-miR-466p-3p mmu-miR-466k mmu-miR-3082-5p mmu-miR-1b-5p mmu-miR-669c-3p mmu-miR-466h-5p mmu-miR-216b-5p mmu-miR-3108-5p mmu-miR-139-5p mmu-miR-34b-5p mmu-miR-760-5p mmu-miR-301b-3p mmu-miR-466i-5p mmu-miR-466f-3p mmu-miR-466c-3p mmu-miR-340-5p mmu-miR-3089-5p mmu-miR-467f
mmu-miR-669f-3p mmu-miR-362-3p mmu-miR-362-5p mmu-miR-466l-5p mmu-miR-5135 mmu-miR-19b-3p mmu-miR-466o-3p mmu-miR-9-5p mmu-miR-382-5p mmu-miR-669m-3p mmu-miR-7068-3p mmu-miR-466b-3p mmu-miR-466m-5p mmu-miR-1843b-5p mmu-miR-136-5p mmu-miR-466e-3p mmu-miR-541-5p mmu-miR-466d-3p mmu-miR-466a-3p

microRNA set: regulation of protein kinase A signaling (GO:0010738)
